organism toxic chemical response variant WBPhenotype:0001379
Caenorhabditis elegans, WormEnrichr library RNAi Phenotypes WormBase 2018

Set type: genes associated with a phenotype

Genes (10):
aip-1, lrk-1, mdt-15, mop-25.3, pmk-1, sek-1, skn-1, sknr-1, T27C10.8, vha-10
